microRNA set: maintenance of ciliary planar beating movement pattern (GO:0120221)
Species: Mus musculus
Database: miEAA, GO Annotations indirect mature

microRNAs (6):
- mmu-miR-466k
- mmu-miR-452-5p
- mmu-miR-466l-5p
- mmu-miR-686
- mmu-miR-466d-5p
- mmu-miR-466i-5p
